Organism: Homo sapiens
Source: Harmonizome

CIDEA, FAS, LPL, MAP4K4, TNF (PMC2886982__F3; Adipocyte dysfunctions linking obesity to insulin resistance and type 2 diabetes (Pathway Figure Optical Character Recognition, ))
CMKLR1, MTOR, SRC, SYK (PMC3049852__F1; Multifunctional effects of CMKLR1 activation (Pathway Figure Optical Character Recognition, ))
BAD, ELK1, JUN (PMC2586335__F1; Ras signalling pathways (Pathway Figure Optical Character Recognition, ))
ADAR, AR, MTOR, TMPRSS2 (PMC2360544__F2; Novel therapeutic targets and proposed mechanisms of androgen resistance (text in red) in hormone refractory prostate cancer (Pathway Figure Optical Character Recognition, ))
CFLAR, FADD, TRAF3 (PMC3132733__F1; Pathway-Based Association Analyses Identified TRAIL Pathway for Osteoporotic Fractures (Pathway Figure Optical Character Recognition, ))
CAD, CDH1, ERBB2 (PMC2173691__F7; Mechanisms of E-cadherin regulation in sparse and dense cultures of colon cancer cells (Pathway Figure Optical Character Recognition, ))
CD4, MYD88, PDC, TLR2 (PMC2760836__F2; New concepts in herpes simplex virus vaccine development: notes from the battlefield (Pathway Figure Optical Character Recognition, ))
EGF, HGF, MTOR (PMC2721397__F2; Key pathways in hepatocarcinogenesis and molecularly targeted agents currently under investigation in treatment of advanced HCC (Pathway Figure Optical Character Recognition, ))
FADD, GAPDH, TRADD, TRAF2 (PMC3207473__F7; Model: TTP transition from "hypo- to hypermodified" determines its functional switch (Pathway Figure Optical Character Recognition, ))
LTA, PC, PGF, TRA (PMC2925528__F1; Summary of the systemic involvement of choline-containing species and their potential relationship with inflammatory processes (Pathway Figure Optical Character Recognition, ))
BNIP3, NOD1, NOD2, SDHA (PMC2631402__F4; The Legionella pneumophila replication vacuole: making a cozy niche inside host cells (Pathway Figure Optical Character Recognition, ))
PAH, TERT, TRA (PMC3117879__F2; Implications of Relationships between Human Diseases and Metabolic Subpathways (Pathway Figure Optical Character Recognition, ))
CYLD, FADD, TRADD, TRAF2 (PMC2854308__F1; Signaling complexes induced by TNFA to mediate NFKB activation, apoptosis and necroptosis (Pathway Figure Optical Character Recognition, ))
FOS, MMP1, SCRIB (PMC1636619__F8; Oncogene cooperation in malignant rasV12, scrib-/- tumors (Pathway Figure Optical Character Recognition, ))
GC, RHOA, SRC (PMC3227781__F2; Genomic and nongenomic vascular effects of estrogen (Pathway Figure Optical Character Recognition, ))
ARC, BRAF, CDK5, FOS, GRB2, SHE (PMC1779900__F6; Some signaling pathways that could mediate long-term changes in cellular plasticity as a function of sexual experience (Pathway Figure Optical Character Recognition, ))
CDC42, GRB2, NGF (PMC1574111__F3; Proposed mechanism for FK506-potentiated neurite outgrowth (Pathway Figure Optical Character Recognition, ))
ATF4, ATF6, TRAF2, XBP1 (PMC2553363__F2; ER stress pathway (Pathway Figure Optical Character Recognition, ))
ARTN, FRS2, NRTN, PSPN, RET, SRC (PMC2878746__F1; Ret gene structure and signaling (Pathway Figure Optical Character Recognition, ))
BRAF, KIT, NRAS (PMC2721285__F1; RAS/MAP kinase signaling pathway (Pathway Figure Optical Character Recognition, ))
GRB2, IGF1, IGF1R, IRS1 (PMC3248275__F7; Developmental stage determines estrogen receptor alpha expression and non-genomic mechanisms that control IGF-1 signaling and mammary proliferation in mice (Pathway Figure Optical Character Recognition, ))
CDC42, ZNF875, MID1, MID2 (PMC2812698__F1; Signalling pathways that regulate cell wall remodelling of Candida albicans (Pathway Figure Optical Character Recognition, ))
APC, BAD, GSK3B, MDM2, PTEN (PMC2940266__F2; Phosphatase and Tensin Homologue deleted on Chromosome 10: Extending its PTENtacles (Pathway Figure Optical Character Recognition, ))
EGFR, ERBB2, MTOR, PTEN (PMC2964177__F1; ErbB2 cellular signaling pathways and lapatinib mechanism of action (Pathway Figure Optical Character Recognition, ))
MTOR, PDK1, PTEN (PMC1705980__F2; Schematic model of autophagic regulation (Pathway Figure Optical Character Recognition, ))
CDC42, CRK, PDK1, SRC (PMC1952230__F1; Regulation of CXCR4 Signaling (Pathway Figure Optical Character Recognition, ))
AXIN2, BAX, TGFBR2 (PMC2875223__F2; The MSI pathway of human colon cancer (Pathway Figure Optical Character Recognition, ))
CXCR5, DOCK2, PI3, PTEN, SRC (PMC2873439__F7; CXCR5 activate PI3K isoforms through GAlpha-Src-FAK pathway or via GB/G pathway leading to subsequent activation of ERK1/2 (Pathway Figure Optical Character Recognition, ))
IRF3, TIRAP, TLR2, TLR3 (PMC3084988__F2; TLR structure and signaling (Pathway Figure Optical Character Recognition, ))
ATF4, ATF6, CALR, XBP1 (PMC2417187__F7; Activation of the UPR in the absence of H6PD (Pathway Figure Optical Character Recognition, ))

Collection: PFOCR Pathway Figure Associations 2023
